# CAMK2B (calcium/calmodulin dependent protein kinase II beta)

Organism: Homo sapiens
Source: KEA3, GTEx.coexp library
Content: genes co-expressed with the kinase across GTEx samples

Co-expressed genes (300):
AAK1 ABCG4 ABHD14A ACAP3 ACSL6 ACTL6B ADAM11 ADAM22 ADD2 ADGRB3 ADGRL1 AGAP2 AMER3 AMIGO1 ANK2 ANK3 ANKRD13B AP3B2 APBA2 APBB1 APC2 ARHGAP44 ARK2C ASIC1 ASIC3
ATP2B2 ATP2B3 ATP6V0A1 ATP6V0E2 ATP6V1G2 B4GALNT1 B4GALNT4 BEGAIN BEND6 BRICD5 BRINP1 BRSK2 BSN C14orf132 C20orf203 CA10 CA11 CACNA1B CACNB4 CACNG2 CACNG7 CADM3 CALM1 CALN1 CAMK4
CAMKK2 CAMTA1 CASKIN1 CCDC106 CDH10 CDH18 CDH22 CDIP1 CDK5R1 CELF3 CELF4 CELF5 CELSR3 CEND1 CGREF1 CHRNB2 CLASP2 CLIP3 CLSTN1 CLSTN3 CLVS1 CLVS2 CNKSR2 CORO2B CPLX1
CPLX2 CPNE6 CPT1C CRMP1 CRTC1 DENND6B DGCR5 DIRAS2 DISP2 DLG4 DNM1 DNM3 DPP6 DYNC1I1 EFR3B EID2B ELAVL3 ENO2 FAIM2 FAM131B FAM171A2 FAM241B FBXO44 FGF17 FRRS1L
FSD1 GABRB2 GABRD GALNT13 GALNT9 GDAP1 GDAP1L1 GDI1 GNAO1 GOLGA7B GPM6A GPR12 GPR137C GPR158 GPR158-AS1 GPR162 GPRIN1 GRIA2 GRIA4 GRIK2 GRIN1 GRIN2C GRIPAP1 GRM1 HPCAL4
HRH3 HTR5A HTR5A-AS1 ICA1L IGLON5 IGSF21 IQSEC2 IQSEC3 JPH4 KCNA1 KCNA2 KCNC1 KCND2 KCNJ9 KCNK9 KCNQ2 KCNT1 KCTD2 KCTD8 KIAA0319 KIAA0513 KIF1B KIFC2 KLC1 KLC2
KNDC1 KRT222 KRTAP5-AS1 LGI1 LHFPL4 LINC01284 LINC01516 LINC01750 LINC01963 LINC02693 LMTK3 LRRC4B LRRTM2 LZTS3 MADD MAGEE1 MAGEE2 MAPK8IP2 MAPK8IP3 MAPK9 MAPRE3 MAPT MAST1 MEGF11 MGAT3
MIR770 MMP24 MYT1 MYT1L NAP1L2 NAT14 NDRG3 NDRG4 NDST3 NEURL1 NEUROD2 NMNAT2 NOS1AP NPTX1 NRXN2 NTM NYAP1 OIP5-AS1 OPCML PABPC1L2A PAK5 PAX6 PCDHGC4 PCLO PCNX2
PDZD4 PDZD7 PGBD5 PHEX-AS1 PHYHIP PIANP PPFIA4 PPM1H PPP1R3F PPP2R5B PRKCZ PRR36 PRRT1 PRRT2 PRRT3 PSD3 PTPRR PURG PVALEF RAB15 RAB26 RABL6 RALYL RASGRF1 RBFOX3
REEP2 RGS11 RGS7 RHBDL1 RIMS1 RIPPLY2 RIT2 RNF112 RNFT2 RPS6KL1 RTN1 RTN4R RUNDC3A SALL2 SAMD14 SBK1 SCAMP5 SCN2A SCN2B SEPTIN3 SEZ6 SH3GL2 SLC12A5 SLC35F3 SLC6A7
SLC8A2 SMIM13 SMIM18 SNAP25 SNAP25-AS1 SNAP91 SPOCK2 SPTAN1 SPTBN4 SRGAP3 SRRM3 SRRM4 ST8SIA3 STMN3 STX1B STXBP1 STXBP5L SV2A SVOP SYNGR1 SYT3 SYT4 TEF TFAP2E TMEM132E
TMEM145 TMEM151B TMEM161B-DT TMEM178A TMEM240 TMEM59L TRIM46 TRIM67 TRIM9 TRPM3 TSPAN7 TSPYL4 TTBK1 TTC7B TUBB4A UBAP1L UNC13A UNC5A UNC79 UNC80 VPS53 VSX1 YPEL4 ZBTB18 ZFYVE28
